# polyprenyldihydroxybenzoate methyltransferase activity

Organism: Rattus norvegicus
Source: Gene Ontology annotations
Aspect: molecular function
Evidence codes: IBA biological aspect of ancestor; IEA electronic annotation; ISO sequence orthology; ISS sequence or structural similarity

Catalysis of the reaction: a 3,4-dihydroxy-5-all-trans-polyprenylbenzoate + S-adenosyl-L-methionine = a 3-methoxy,4-hydroxy-5-all-trans-polyprenylbenzoate + S-adenosyl-L-homocysteine + H+.

Genes annotated directly (1):
- Coq3 (coenzyme Q3 methyltransferase): enables, IEA; ISS; IBA; ISO

Identifier: GO:0010420
Synonyms: 3,4-dihydroxy-5-polyprenylbenzoic acid O-methyltransferase activity
Parent terms: is a S-adenosylmethionine-dependent methyltransferase activity
